Organism: Mus musculus
Source: miEAA, miRTarBase mature

microRNAs (2):
- mmu-miR-340-5p
- mmu-miR-9-5p

microRNA set: Foxn2
